Organism: Homo sapiens
Source: Harmonizome dataset InterPro Predicted Protein Domain Annotations
Set type: protein domain
Association: protein-protein domain associations by sequence similarity to domain signatures
Measurement: association by computational motif search

Genes (9):
TUBB4B, TUBB4A, TUBB2B, TUBB6, TUBB2A, TUBB3, TUBB8, TUBB, TUBB1

Gene set: Beta tubulin, autoregulation binding site
Link: https://www.ebi.ac.uk/interpro/entry/IPR013838
